Organism: Homo sapiens
Source: Harmonizome dataset DisGeNET Gene-Disease Associations
Set type: disease
Association: gene-disease associations curated from genetic association studies
Measurement: genetic association by data aggregation from genome-wide association and other genetic association studies

Genes (1058):
ABCB1, ABCC6, ABCC9, ABI1, ABO, ACAD8, ACE, ACE2, ACHE, ACKR3, ACP5, ACR, ACTB, ACTG1, ADAMTS2, ADCY10, ADCY5, ADCY6, ADGRF5, ADIPOQ, ADIPOR1, ADM, ADRA1A, ADRA1D, ADRA2B,
ADRB1, ADRB2, AEBP1, AGBL2, AGER, AGPAT2, AGRP, AGT, AHR, AHSA1, AHSG, AIMP2, AIP, AKAP11, AKR1A1, AKR1B1, AKR1C4, AKR1D1, AKT1, ALB, ALDH1A1, ALDH2, ALDH7A1, ALOX12, ALOX15,
ALPL, ALPP, AMD1, AMFR, AMH, ANGPT1, ANGPTL2, ANGPTL4, ANGPTL7, ANKH, ANOS1, ANPEP, ANTXR2, ANXA1, ANXA2, APEX1, APLN, APOE, AR, ARHGEF3, ARLN, ARMC5, ARSA, ARTN, ASAH1,
ASIC2, ASRGL1, ATG5, ATG7, ATIC, ATP12A, ATP4A, ATP6V1G1, ATP6V1H, ATP7A, ATP7B, ATRNL1, ATXN1, B3GALT6, B3GAT3, BACH1, BANF1, BAX, BAZ1B, BCAR1, BCHE, BCL2, BDNF, BEST1, BGLAP,
BGN, BHLHE40, BICD2, BMI1, BMP1, BMP15, BMP2, BMP2K, BMP3, BMP4, BMP7, BMPR1B, BRCA1, BRCC3, BRD2, BRS3, BSCL2, C1QTNF3, C1QTNF4, C3, CA10, CA2, CA8, CACNG1, CALCA,
CALCR, CALM1, CAMKK2, CANT1, CAP1, CASP1, CASP3, CASR, CAT, CAV1, CAV3, CAVIN1, CBFB, CBS, CCDC170, CCK, CCL11, CCL2, CCL20, CCL27, CCL4, CCL4L1, CCL4L2, CCN6, CCR2,
CCR5, CCT2, CD14, CD34, CD38, CD40, CD44, CD80, CDC73, CDH1, CDH23, CDK1, CDK9, CDX2, CEACAM1, CER1, CHAD, CHD7, CHST3, CIITA, CILK1, CIT, CLC, CLCF1, CLCN5,
CLCN7, CLEC11A, CLIP2, CLOCK, CLU, CNR1, CNR2, COASY, COL11A1, COL1A1, COL1A2, COL4A4, COL7A1, COL9A1, COL9A3, COMMD3-BMI1, COMP, COMT, CPE, CPQ, CPT1A, CRBN, CREB1, CRHR1, CRK,
CRP, CRTAP, CRX, CRY2, CSE1L, CSF1, CSF1R, CSF2, CSF3, CST3, CST5, CTC1, CTDP1, CTH, CTHRC1, CTNNB1, CTNND1, CTSB, CTSK, CTSZ, CX3CL1, CX3CR1, CXCL12, CXCL8, CXCR4,
CXCR6, CXXC1, CXXC5, CYB5A, CYBB, CYP11A1, CYP11B1, CYP17A1, CYP19A1, CYP1A1, CYP1B1, CYP24A1, CYP27A1, CYP27B1, CYP2B6, CYP3A4, DAAM2, DBH, DBP, DCAF13, DCAF6, DCDC2, DCTN4, DDIT3, DDOST,
DDR2, DDX53, DECR1, DEPTOR, DGCR2, DHTKD1, DICER1, DKC1, DKK1, DLL3, DLX5, DMD, DMRT3, DNASE1L3, DNER, DNM3, DOCK5, DOK6, DOT1L, DPEP1, DPP4, DRAM1, DSPP, DUSP14, DUSP6,
EDNRA, EFEMP2, EGFR, EGR3, EHMT1, EIF2AK3, EIF3K, ELAVL2, ELN, ENO1, ENPP1, EPHA2, EPHB2, ERCC6, ESR1, ESR2, ESRRA, ETFA, ETS1, EXT1, EZH2, F10, F2R, FABP3, FABP4,
FANCC, FASLG, FASN, FBLN5, FBXW7, FDPS, FES, FGA, FGB, FGF13, FGF17, FGF19, FGF2, FGF21, FGF23, FGF8, FGFR1, FKBP10, FLCN, FLII, FLNA, FLT3, FN1, FNDC1, FOS,
FOSB, FOXA1, FOXO1, FOXO3, FRZB, FSHR, FTCDNL1, FTO, FYN, FZD4, G6PC1, GABPA, GALNS, GALNT3, GALT, GAPDH, GATA4, GBP1, GC, GCG, GDF11, GDF2, GFI1, GGCX, GGPS1,
GH1, GHR, GJA4, GK, GLB1, GLI2, GLO1, GLP1R, GLS, GNAI2, GNAS, GNRH1, GNRHR, GOLGA6A, GOLM1, GORAB, GORASP1, GPAA1, GPATCH1, GPBAR1, GPC6, GPD2, GPER1, GPLD1, GPNMB,
GPR151, GPR35, GPR39, GPR42, GPR55, GPR87, GPRC6A, GPX1, GRAP2, GREM2, GRN, GSK3B, GSN, GSR, GSTK1, GSTM1, GSTM3, GSTP1, GSTT1, GTF2B, GTF2H1, GTF2I, GTF2IRD1, H4C1, H4C11,
H4C12, H4C13, H4C14, H4C15, H4C16, H4C2, H4C3, H4C4, H4C5, H4C6, H4C8, H4C9, HAMP, HAP1, HBB, HBM, HDAC1, HDAC3, HDAC4, HDAC5, HESX1, HFE, HGF, HIF1A, HIRA,
HIVEP3, HJV, HLA-A, HLA-B, HLA-DQA1, HLA-DQB1, HMGA2, HMGCR, HMOX1, HNF1A, HNRNPL, HP, HPGD, HPGDS, HPRT1, HPSE, HS6ST1, HSD11B1, HSD11B2, HSD17B1, HSD17B2, HSD17B4, HSD3B2, HSD3B7, HSP90AA1,
HSPB1, HSPB2, HSPB3, HSPD1, HSPG2, IBSP, ICAM1, ID4, IDH2, IDUA, IFIH1, IFIT1, IFIT2, IFITM5, IFNB1, IFNG, IFNGR1, IFRD1, IFT122, IFT43, IFT52, IGF1, IGF1R, IGF2, IGFBP5,
IGSF23, IL10, IL11, IL12A, IL12RB1, IL15, IL17A, IL17B, IL17D, IL18BP, IL1A, IL1B, IL1RN, IL20, IL27, IL3, IL32, IL33, IL34, IL36A, IL37, IL6, IL6R, IL6ST, INPP4B,
INPPL1, INS, INSL3, IRAK3, IREB2, IRF2, IRF5, IRS1, IRS2, ITGA1, ITGAV, ITGB1, ITGB2, ITLN1, JAG1, JAK1, JAK2, JUN, JUNB, JUND, KAT2A, KAT2B, KAT8, KCNH6, KCNJ8,
KDM1A, KDM4A, KDM4B, KDM5A, KDM6B, KDM7A, KHDRBS1, KISS1, KISS1R, KIT, KL, KLF10, KREMEN2, LAMA3, LAMB3, LAMC2, LBP, LCT, LDLR, LEP, LEPR, LETM1, LGALS8, LGMN, LGR4,
LGR6, LHX4, LIFR, LIMK1, LMNA, LOC102724560, LOC105371045, LOX, LPAR2, LPAR3, LRP1, LRP4, LRP5, LRP6, LRPPRC, LRRK1, LTA, LTB4R, LTF, MAB21L2, MACF1, MAFB, MALT1, MAP2K7, MAP3K1,
MAP9, MAPK1, MAPK14, MAPK3, MAPK7, MAPK8, MARCHF11, MARK3, MAS1, MBL2, MCF2L, MCM6, MDM2, MECOM, MECP2, MEN1, MEPE, METTL21C, METTL3, MGLL, MGME1, MGP, MIER1, MITF, MLPH,
MLXIPL, MMEL1, MMP1, MMP13, MMP14, MMP17, MMP2, MMP3, MMP9, MOK, MRGPRX1, MRGPRX3, MRGPRX4, MRPL49, MRPS22, MSC, MST1, MST1R, MSTN, MT-ATP6, MT1G, MT2A, MTHFR, MTNR1B, MTOR,
MUC1, MUC16, MYC, MYDGF, MYOG, NAMPT, NAT10, NCF1, NDUFAB1, NDUFAF1, NELFA, NELL1, NEO1, NFATC1, NFE2L2, NFKB1, NFKB2, NFKBIA, NGLY1, NHERF1, NHP2, NIPA2, NKRF, NLRP3, NNAT,
NOD2, NOG, NOP10, NOS3, NOTCH2, NOX1, NOX4, NPNT, NPPB, NPY, NR0B1, NR1I2, NR3C1, NR4A1, NR5A1, NRIP1, NSD1, NSD2, NSMF, NTRK1, NTS, NUP107, NUP62, OGN, OR2AG1,
OSBPL1A, OSCAR, OSTM1, OTX2, OXA1L, OXCT1, OXER1, P2RX7, P4HB, PADI1, PAEP, PAH, PARK7, PARN, PCCA, PCCB, PCNA, PCSK7, PDE11A, PDE5A, PDE8B, PDIA2, PDIK1L, PDLIM3, PDLIM4,
PEX12, PFN1, PGLS, PHF20, PHGDH, PIEZO1, PIGT, PIK3CA, PIK3CB, PIK3CD, PIK3CG, PIP5K1B, PIR, PKM, PKN3, PLCG2, PLEK, PLEKHA1, PLEKHO1, PLG, PLIN2, PLIN4, PLK3, PLOD1, PLOD2,
PLS3, PLXNA2, PLXNA3, PMM2, PNP, POF1B, POLD1, POLDIP2, POLG, POLG2, POMC, PON1, POR, POSTN, POU1F1, POU2AF1, PPARA, PPARG, PPARGC1A, PPBP, PPWD1, PRDM2, PRDM5, PRDM6, PRDX3,
PRKAA1, PRKAA2, PRKAB1, PRKACA, PRKAR1A, PRKCD, PRL, PRLR, PRMT1, PROK2, PROKR2, PROP1, PSAT1, PSEN1, PSEN2, PSMA2, PSMA5, PSMC3IP, PTCH1, PTEN, PTGER4, PTH, PTH1R, PTHLH, PTK2B,
PTMA, PTN, PTPN11, PTPRF, PTRH1, PTX3, PUM1, PYCR1, PYY, QPCT, RAB31, RAB3GAP1, RAB7B, RABGEF1, RAC1, RAC2, RAN, RAP1A, RAPGEF5, RARG, RARRES2, RBBP4, RBP4, RCBTB1, RDX,
RECQL4, REL, RELA, REM1, REN, RETN, RFC2, RICTOR, RMND1, RNF19A, ROR2, RORA, RPGR, RPL11, RPL29, RPL31, RPLP0, RPS5, RRM2B, RSPO1, RSPO3, RSU1, RTEL1, RUNX1T1, RUNX2,
RUNX3, RXFP2, S100A12, S100A4, S100P, S1PR2, SAA1, SALL1, SALL4, SAMD4A, SATB2, SBDS, SEC14L2, SELENOP, SEM1, SEMA3A, SEMA4D, SEMA6A, SEPTIN4, SERPINA1, SERPINE1, SET, SETD2, SETD7, SFRP1,
SFRP4, SGMS2, SH3PXD2B, SHBG, SIGLEC15, SIRT1, SIRT2, SIRT3, SIRT6, SLC11A2, SLC12A1, SLC12A3, SLC22A11, SLC25A19, SLC25A20, SLC25A4, SLC26A2, SLC2A1, SLC34A1, SLC37A4, SLC41A1, SLC51A, SLC7A1, SLC7A7, SLCO2A1,
SLCO6A1, SLIT3, SLPI, SMAD1, SMAD2, SMAD3, SMAD4, SMAD5, SMAD6, SMAD7, SMAD9, SMARCA1, SMPD1, SMS, SMUG1, SMURF1, SMURF2, SNCA, SNX10, SOAT1, SOD1, SOD2, SOST, SOX3, SOX4,
SOX5, SOX6, SOX9, SP1, SPARC, SPI1, SPIB, SPIDR, SPP1, SPRY1, SPRY4, SPTBN1, SQOR, SQSTM1, SRC, SRM, SRY, SSTR4, ST3GAL4, STARD3, STAT1, STAT3, STAT5A, STING1, STK24,
STOM, STRA6, SUFU, SULT2A1, SVIL, SYN2, SYT1, TAC1, TAC3, TACR3, TAFAZZIN, TAT, TBC1D8, TBL2, TCF4, TCF7, TCF7L2, TCIRG1, TERF2IP, TERT, TESMIN, TET1, TET2, TFRC, TGFB1,
TGFB3, TGFBR1, TGM2, THSD4, THSD7A, THY1, TIMP1, TIMP2, TINF2, TIPE2, TLN1, TLR4, TM7SF2, TMCO1, TMEM135, TMEM165, TMEM64, TMPRSS6, TNF, TNFRSF11A, TNFRSF11B, TNFRSF1A, TNFRSF1B, TNFSF11, TNFSF13B,
TNFSF15, TNPO3, TOB1, TONSL, TP53, TPH1, TPI1, TPM4, TRAF3, TRAF4, TRAF6, TRAP, TRIM16, TRIM63, TRIO, TRIP11, TRPS1, TRPV1, TRPV4, TSC22D3, TSLIG1, TSPAN12, TSPAN5, TTK, TTR,
TUBA1B, TUBB3, TUG1, TWIST1, TWNK, TXNRD1, U2AF1, UBE2K, UBE2Z, UGT2B17, UMOD, USB1, USE1, USP8, VAMP7, VANGL1, VCAM1, VCL, VDR, VEGFA, VIP, VKORC1, VPS13B, VPS35, VPS53,
WDR1, WDR11, WDR19, WDR35, WIF1, WLS, WNK1, WNK4, WNT1, WNT16, WNT3A, WNT5A, WNT5B, WRAP53, WRN, WT1, WWOX, WWP1, WWTR1, XXYLT1, XYLT2, ZBTB20, ZBTB40, ZDHHC13, ZFPM2,
ZGLP1, ZMPSTE24, ZNF143, ZNF266, ZNF384, ZNF410, ZNF423, ZNF469

Set: Osteoporosis
Reduction of bone mass without alteration in the composition of bone, leading to fractures. Primary osteoporosis can be of two major types: postmenopausal osteoporosis (OSTEOPOROSIS, POSTMENOPAUSAL) and age-related or senile osteoporosis. (Experimental Factor Ontology, EFO_0003882)
Link: https://www.disgenet.org/browser/0/1/0/C0029456
